# positive regulation of high voltage-gated calcium channel activity

Organism: Mus musculus
Source: Gene Ontology annotations
Aspect: biological process
Evidence codes: IDA direct assay; IMP mutant phenotype; ISO sequence orthology; ISS sequence or structural similarity

Any process that activates or increases the frequency, rate or extent of high voltage-gated calcium channel activity.

Genes annotated directly (3):
- Cacnb3 (calcium channel, voltage-dependent, beta 3 subunit): involved in, ISS; ISO
- Fgf14 (fibroblast growth factor 14): acts upstream of or within, IDA PMID:23831029; ISO (occurs in cerebellar granule cell)
- Nipsnap2 (nipsnap homolog 2): involved in, IMP PMID:22627147

Identifier: GO:1901843
Synonyms: activation of high voltage gated calcium channel activity; activation of high voltage-dependent calcium channel activity; positive regulation of high voltage gated calcium channel activity; positive regulation of high voltage-dependent calcium channel activity; up regulation of high voltage gated calcium channel activity; up regulation of high voltage-dependent calcium channel activity
Parent terms: is a positive regulation of voltage-gated calcium channel activity
